Transcription factor: ZNF568 (zinc finger protein 568)
Species: Homo sapiens
Database: ChEA3, Enrichr query co-occurrence library
Content: the 300 genes that most often appear with the factor in gene lists submitted for enrichment analysis

Co-occurring genes (298):
ZNF829, EGR1, ZNF585B, ZNF569, ZNF528, ZNF529, NCOA3, ZNF345, ZNF420, ZFP28, ZNF570, ZNF382, ZNF615, ZNF43, FGFR1, ZNF571, ZNF585A, ZNF667, CHD6, ZNF461, ZFP30, ZNF567, ZNF875, PXDN, ZNF793,
ZNF506, ZNF493, ZNF880, DLEC1, ZNF471, ZNF331, ZNF790, PIGU, PDE4DIP, LPAR1, PCDHGA5, ZNF626, ZNF347, DDR2, PDE4D, ZNF253, ZNF470, ZFP82, ZNF606, HOOK2, ZNF566, ZNF91, CADPS2, DMD, ZNF260,
ZNF772, ZNF83, AUTS2, ZNF320, ZNF610, ZNF850, PDPK1, ZNF229, ZNF844, ZFP14, ZNF737, ZNF439, LRIG1, ZNF607, COLEC11, ZIK1, LMO7, SETBP1, ZNF527, RORA, ZNF573, ZDBF2, ZSCAN18, POPDC1, SYNE2,
ZNF681, ZNF577, MAP1B, POLR1G, VCAN, KCNMA1, ZNF268, ZNF329, AKT3, ZNF300, ZNF354C, HHAT, PTPRD, ZNF540, SMIM29, FANCA, DPYSL2, OSER1, ZNF441, ZNF502, SSBP2, ZNF256, ZNF135, ZNF28, ABCA1,
ITPR1, ZNF583, ZNF136, LCOR, ZNF614, ZNF677, ZNF701, PLCB1, ANK2, NRXN3, ZNF419, ZNF813, ZNF85, NAV2, AURKB, ZNF302, ZNF429, SYTL2, ZNF486, SERPINB8, ZNF841, ZNF415, ZNF808, AHNAK, FRMD4A,
KMT2C, SRCAP, CELSR1, ZNF700, ZNF285, FMN2, PCDH7, ZFHX3, PCDH9, SMARCA2, ZNF226, ZNF84, ZNF350, CDH19, ZNF605, ZNF736, ZNF404, PTPRN2, NBEA, HOOK1, NEURL1, ZNF227, ZNF383, FBN1, PKN1,
ZNF221, NCAM1, ANKS1B, TLE4, ZNF160, TXNIP, NFIB, CHD9, SLC8A1, ZNF649, ZNF595, AFF3, CNTNAP2, FOXP1, PLXNC1, ABCB1, ZNF468, TNS1, PRKCSH, SDK1, SYNE1, HDAC9, ZNF542P, ZNF443, ZNF117,
ZNF682, AGAP1, PDE4B, DPP6, CLASP2, PTK2, KLHL24, ZNF594, ZNF551, CREBRF, KLF12, DHX15, EFNA2, CXCL10, ZEB1, ZNF432, ZNF440, MDM4, FAT4, IRS2, DYNC2H1, ZNF283, ESRRG, DCLK1, MTUS1,
TRIM36, IQGAP2, ZEB2, ZC3H6, MELTF, ZNF141, ZNF780B, KCNMB3, CACNA1A, SLIT2, PCDHB16, METAP2, ZNF773, ZNF426, ZNF418, SGK3, ZBTB10, PER3, LHFPL3, CSMD1, TCF7L2, PRKG1, PTP4A3, PLPPR3, NCKAP5,
KLF7, POLR1B, FAT1, BRWD1, NRXN1, CDH2, ZNF491, ZNF625, FN1, CPNE1, NFIA, RUNX1T1, CDK6, FZD9, TSC22D3, RYR2, PIK3R1, EPC1, ZNF266, ZNF879, ZNF550, ZNF836, PITRM1, DIP2C, ZNF233,
ZNF717, DST, NIBAN1, MAML2, SORBS1, ZNF93, KALRN, PLCB4, SULF2, LOXL2, PRDM2, GRIK5, TNRC6C, SLFN5, TNXB, ZNF14, ZNF678, LIFR, NFASC, GUCY1B1, RELN, FRY, TNS3, OBSCN, PTPRG,
ZNF234, ZNF559, ZNF699, ZNF181, ZNF765, NR3C1, COL5A1, TRIM2, NRP1, SIRT1, NF1, YPEL2, NPAS3, FLRT2, GHR, ZBTB20, TGIF1, FBN2, ZNF45, ZMYND8, MRTFA, WNK1, FDFT1
